Organism: Homo sapiens
Source: Harmonizome dataset DISEASES Text-mining Gene-Disease Association Evidence Scores
Set type: disease
Association: gene-disease associations from automated text-mining of biomedical literature
Measurement: association by text-mining

Genes (7):
GAMT, SLC6A8, GATM, DDX21, HTN3, TAP1, OAT

Gene list: cerebral creatine deficiency syndrome
